Organism: Macaca mulatta
Source: Gene Ontology annotations
Aspect: biological process
Evidence codes: IBA biological aspect of ancestor; IEA electronic annotation

Genes annotated directly (2):
- SGSM3 (small G protein signaling modulator 3): involved in, IEA
- DENND4B (DENN domain containing 4B): involved in, IBA; IEA

Genes annotated directly: involved in, IBA (4):
DENND3, DENND4A, DENND4C, MADD

GO term: regulation of Rab protein signal transduction
Any process that modulates the frequency, rate or extent of Rab protein signal transduction.
Identifier: GO:0032483
Parent terms: is a regulation of small GTPase mediated signal transduction
Regulates: regulates Rab protein signal transduction
